# negative regulation of receptor binding

Organism: Rattus norvegicus
Source: Gene Ontology annotations
Aspect: biological process
Evidence codes: ISS sequence or structural similarity

Any process that stops, prevents or reduces the frequency, rate or extent of a protein or other molecule binding to a receptor.

Genes annotated directly (1):
- Ptprf (protein tyrosine phosphatase, receptor type, F): involved in, ISS

Identifier: GO:1900121
Synonyms: down regulation of receptor binding; down-regulation of receptor binding; downregulation of receptor binding
Parent terms: is a negative regulation of protein binding; is a regulation of receptor binding
